Organism: Homo sapiens
Source: Enrichr library Rummagene kinases
Set type: gene sets mined from supplementary tables of open-access papers
Resource: https://rummagene.com/

Genes (171):
ABCG2, ACSM3, ADH1A, ADH1B, ADH1C, ADRB1, AGXT, AHCYL1, AK1, AKT1, AKT2, ALDH3A2, ALDH7A1, ALDH9A1, ALDOC, ALG10, ALG10B, AP4B1, ARPC3, ATP12A, ATP1A4, ATP1B4, ATP6V0A4, AXIN1, B3GAT3,
B4GALT4, B4GALT7, BCKDHB, BRAF, C9, CA13, CACNA1D, CASP3, CBS, CCL25, CD40, CDC14A, COX8C, CXCL14, CYP11B1, CYP11B2, CYP1B1, CYP2C18, CYP2C19, CYP2C9, CYP3A43, CYP3A5, DCTN5, DDX6, DERA,
DLD, DTX2, DUSP16, EMD, FAU, FLT4, FMO2, FZD9, GALNT12, GAMT, GGCT, GK2, GNA11, GNA13, GRIN2B, HACD2, HEXB, HK2, HLA-DQA1, HLA-DQA2, HMOX1, HSD11B2, HSD17B4, HSPA1B, IFNA1,
IFNA10, IFNA13, IFNA14, IFNA16, IFNA17, IFNA2, IFNA21, IFNA4, IFNA5, IFNA6, IFNA7, IFNA8, IKBKB, IL7R, ISYNA1, ITGA3, ITGA7, ITGB1, JAK1, LAP3, MAP3K1, MAPK10, MAPK11, MAPK12, MAPK13,
MAPK3, MBOAT1, MCM6, MDM2, MGST2, MLST8, MT-CO2, MYH15, NDUFA1, NFKB1, NFKBIB, NME4, NOS1, NRAS, NT5E, OR4N5, PCNA, PDX1, PGM1, PIGX, PIP4K2B, PLA2G10, PLA2G2A, PLA2G2C, PLA2G5,
PLA2G7, PNLIP, POLD1, POLD2, POLR3A, PRNP, PSMB10, PTH1R, PTK2, PYGB, RAB23, RAG2, RBL2, RBM17, ROCK1, RXRA, SCIN, SEC61A1, SEMA3G, SIGLEC1, SIGLEC24P, SIGLECL1, SMPD2, SMS, SPIRE1,
STAM, STAT5A, TAS2R1, TGFA, TNFSF11, TRMT11, TUBB3, UGT1A1, UGT2B10, UGT2B11, UGT2B15, UGT2B17, UGT2B28, UGT2B4, UGT2B7, ULBP1, ULBP2, ULBP3, WARS2, WASF1, YKT6

Gene list: PMC10119310-41598 2023 33059 MOESM4 ESM.xlsx-KEGG-geneset-AKT3 AKT3
Study: PMC10119310
